GO term: cellular response to oxygen-glucose deprivation
Species: Rattus norvegicus
Database: Gene Ontology annotations
Description: Any process that results in a change in state or activity of a cell (in terms of movement, secretion, enzyme production, gene expression, etc.) as a result of the deprivation of oxygen and glucose.
Identifier: GO:0090650
Synonyms: cellular response to OGD
Parent terms: is a cellular response to nutrient levels; is a cellular response to decreased oxygen levels; is a response to oxygen-glucose deprivation
Aspect: biological process
Evidence codes: IEP expression pattern; IMP mutant phenotype

Genes annotated directly (7):
- Acvr2a (activin A receptor type 2A): involved in, IMP PMID:27769861
- Dram1 (DNA-damage regulated autophagy modulator 1): involved in, IEP PMID:30144448
- Oaz1 (ornithine decarboxylase antizyme 1): involved in, IEP PMID:19531214
- Mapk8 (mitogen-activated protein kinase 8): involved in, IEP PMID:27769861; IMP PMID:27769861
- Inhba (inhibin subunit beta A): involved in, IEP PMID:27769861
- Becn1 (beclin 1): involved in, IEP PMID:27769861
- Map1lc3a (microtubule-associated protein 1 light chain 3 alpha): involved in, IEP PMID:27769861
